# combined oxidative phosphorylation deficiency 50

Organism: Mus musculus
Source: Alliance of Genome Resources disease annotations
Evidence codes: IEA electronic annotation

A combined oxidative phosphorylation deficiency that has material basis in homozygous or compound heterozygous mutation in the MRPS25 gene on chromosome 3p25.1.

Associated genes (1):
- Mrps25 (mitochondrial ribosomal protein S25): implicated via orthology, IEA based on MRPS25 (Hsa)

Identifier: DOID:0112111
Synonyms: COXPD50
Parent terms: is a autosomal recessive disease; is a combined oxidative phosphorylation deficiency
